primary open angle glaucoma
Mus musculus, Rat Genome Database disease ontology annotations

An open-angle glaucoma that is characterized by the absence of any apparent obstruction of aqueous outflow through the trabecular meshwork with gonioscopy, but often with elevated intraocular pressure.

Identifier: DOID:1070
Synonyms: chronic simple glaucoma; POAG
Parent terms: is a open-angle glaucoma
Child terms with annotated genes: juvenile glaucoma (10); Glaucoma 1, Open Angle, P (1); Glaucoma 1, Open Angle, F (1); Glaucoma 1, Open Angle, H (1); Glaucoma 1, Open Angle, B (1); Glaucoma 1, Open Angle, E (1); Glaucoma 1, Open Angle, O (1); Glaucoma 1, Open Angle, G (1)
Evidence codes: IAGP association of genotype and phenotype; IDA direct assay; IMP mutant phenotype; ISO sequence orthology

Genes annotated directly (41):
- Cav2 (caveolin 2): ISO PMID:24572674
- Acvr1 (activin A receptor, type 1): ISO PMID:33443061
- Optn (optineurin): ISO from OMIM; ISO from ClinVar PMID:11834836 | susceptibility, ISO PMID:15226658; ISO PMID:15557444
- Col6a3 (collagen, type VI, alpha 3): ISO PMID:34143713
- Wdr36 (WD repeat domain 36): ISO PMID:16723468; ISO from ClinVar PMID:25741868 | susceptibility, ISO PMID:15677485
- Adamts17 (ADAM metallopeptidase with thrombospondin type 1 motif 17): ISO from OMIA PMID:26277300
- Gstt1 (glutathione S-transferase, theta 1): susceptibility, ISO PMID:23747403
- Cyp1b1 (cytochrome P450, family 1, subfamily b, polypeptide 1): severity, ISO PMID:16319821 | susceptibility, ISO PMID:17563717; ISO PMID:18055790; ISO PMID:18483560
- Loxl1 (lysyl oxidase-like 1): ISO PMID:19098994
- Ddx3x (DEAD box helicase 3, X-linked): ISO from ClinVar PMID:22722829
- Bdnf (brain derived neurotrophic factor): ISO PMID:21076359
- Opa1 (OPA1, mitochondrial dynamin like GTPase): ISO PMID:21552501
- Eln (elastin): ISO PMID:1526740
- Tnf (tumor necrosis factor): ISO PMID:15557444
- Adamts10 (ADAM metallopeptidase with thrombospondin type 1 motif 10): ISO from OMIA PMID:1428571
- Trp53 (transformation related protein 53): susceptibility, ISO PMID:23049825
- Gucy1a1 (guanylate cyclase 1, soluble, alpha 1): IAGP from MouseDO
- Apoe (apolipoprotein E): susceptibility, ISO PMID:17706090
- Edn1 (endothelin 1): ISO PMID:22406080
- Gstm1 (glutathione S-transferase, mu 1): susceptibility, ISO PMID:11040079
- Adrb2 (adrenergic receptor, beta 2): onset, ISO PMID:16785856
- Myoc (myocilin): IDA PMID:22328638; IMP PMID:15623777; ISO PMID:10196380; 13 more | severity, ISO PMID:11595024; ISO PMID:16431959 | susceptibility, ISO PMID:12189160; ISO PMID:19145250; ISO PMID:21655360; 1 more
- Ltbp2 (latent transforming growth factor beta binding protein 2): ISO from ClinVar PMID:23401661
- Glul (glutamate-ammonia ligase): ISO PMID:22974818
- Mbl2 (mannose-binding lectin (protein C) 2): ISO PMID:22335808
- Adipoq (adiponectin, C1Q and collagen domain containing): ISO PMID:22553514
- Esr2 (estrogen receptor 2 (beta)): ISO PMID:18195227 | severity, ISO PMID:20399928
- Thbs1 (thrombospondin 1): ISO PMID:34143713
- Sod2 (superoxide dismutase 2, mitochondrial): susceptibility, ISO PMID:23638916
- Mmp1b (matrix metallopeptidase 1b (interstitial collagenase)): ISO PMID:23441116
- Nos3 (nitric oxide synthase 3, endothelial cell): ISO PMID:20069064; ISO PMID:21245953; ISO PMID:9493554 | susceptibility, ISO PMID:19815736; ISO PMID:21670344; ISO PMID:22561696
- Tlr4 (toll-like receptor 4): susceptibility, ISO PMID:22831837
- Cav1 (caveolin 1, caveolae protein): ISO PMID:20835238; ISO PMID:24572674
- Ntm (neurotrimin): susceptibility, ISO PMID:22661486
- Card10 (caspase recruitment domain family, member 10): ISO from ClinVar PMID:27896285
- Lamb2 (laminin, beta 2): ISO PMID:34143713
- Mmp1a (matrix metallopeptidase 1a (interstitial collagenase)): ISO PMID:23441116
- Ogg1 (8-oxoguanine DNA-glycosylase 1): ISO PMID:23499241
- Cdkn1a (cyclin dependent kinase inhibitor 1A): susceptibility, ISO PMID:14738489
- Tbk1 (TANK-binding kinase 1): ISO from ClinVar PMID:25700176
- Pon1 (paraoxonase 1): susceptibility, ISO PMID:22553514

Shown not to apply (14):
- Gstm1 : no association, ISO PMID:12873455
- Cav1 : no association, ISO PMID:22876122
- Loxl1 : no association, ISO PMID:18223248
- Mmp9 (matrix metallopeptidase 9): no association, ISO PMID:20808730
- Mmp1b : no association, ISO PMID:20808730
- Optn : no association, ISO PMID:19172505
- Myoc : no association, ISO PMID:12215093
- Apoe : no association, ISO PMID:15525904
- Cdkn1a : no association, ISO PMID:15807891
- Nos3 : no association, ISO PMID:21245953
- Gstt1 : no association, ISO PMID:23206929; ISO PMID:23827458
- Opa1 : no association, ISO PMID:16785854; ISO PMID:17188046; ISO PMID:18079692
- Wdr36 : no association, ISO PMID:16876519
- Mmp1a : no association, ISO PMID:20808730

Further genes annotated to more specific terms (11):
Vldlr Pax6 Frem2 Asb10 Kcnq2 Foxc1 Efemp1 Nf1 Ntf5 Ifih1 Fastkd1
